interleukin-7 receptor activity
Mus musculus, Gene Ontology annotations

Combining with interleukin-7 and transmitting the signal from one side of the membrane to the other to initiate a change in cell activity.

Identifier: GO:0004917
Synonyms: IL-7 receptor activity; IL-7R
Parent terms: is a cytokine receptor activity
Aspect: molecular function
Evidence codes: IBA biological aspect of ancestor; IEA electronic annotation; ISO sequence orthology

Genes annotated directly (1):
- Il7r (interleukin 7 receptor): enables, IBA; IEA; ISO
